GO0050778 positive regulation of immune response
Homo sapiens, miEAA, miRWalk GO mature

microRNAs (6):
- hsa-miR-141-3p
- hsa-miR-192-5p
- hsa-miR-21-5p
- hsa-miR-215-5p
- hsa-miR-335-5p
- hsa-miR-375-3p
